# PMC3229641-NIHMS323367-supplement-9.xls-miRNA target-X17 ZNF717

Organism: Homo sapiens
Source: Enrichr library Rummagene transcription factors
Set type: gene sets mined from supplementary tables of open-access papers
Resource: https://rummagene.com/

Genes (127):
- ARL5B (ARF like GTPase 5B)
- BTBD7 (BTB domain containing 7)
- CLASP2 (cytoplasmic linker associated protein 2)
- RAN (RAN, member RAS oncogene family)
- AGAP1 (ArfGAP with GTPase domain, ankyrin repeat and PH domain 1)
- POFUT3 (protein O-fucosyltransferase 3)
- GJC1 (gap junction protein gamma 1)
- MLLT1 (MLLT1 super elongation complex subunit)
- CNNM1 (cyclin and CBS domain divalent metal cation transport mediator 1)
- ANKRD7 (ankyrin repeat domain 7)
- BIRC6 (baculoviral IAP repeat containing 6)
- TENM1 (teneurin transmembrane protein 1)
- ENTPD1 (ectonucleoside triphosphate diphosphohydrolase 1)
- CBX1 (chromobox 1)
- BPNT1 (3'(2'), 5'-bisphosphate nucleotidase 1)
- INSIG2 (insulin induced gene 2)
- CDK5R1 (cyclin dependent kinase 5 regulatory subunit 1)
- FOSL2 (FOS like 2, AP-1 transcription factor subunit)
- CGN (cingulin)
- IKZF1 (IKAROS family zinc finger 1)
- TCIM (transcriptional and immune response regulator)
- CDH3 (cadherin 3)
- TMEM237 (transmembrane protein 237)
- HIGD1A (HIG1 hypoxia inducible domain family member 1A)
- BCLAF1 (BCL2 associated transcription factor 1)
- NFASC (neurofascin)
- TRIB2 (tribbles pseudokinase 2)
- JOSD1 (Josephin domain containing 1)
- EEF1A1P5 (eukaryotic translation elongation factor 1 alpha 1 pseudogene 5)
- PDLIM2 (PDZ and LIM domain 2)
- ERCC6L2 (ERCC excision repair 6 like 2)
- HAS3 (hyaluronan synthase 3)
- SPTSSA (serine palmitoyltransferase small subunit A)
- KDM7A (lysine demethylase 7A)
- ATXN7L3 (ataxin 7 like 3)
- COL4A4 (collagen type IV alpha 4 chain)
- APBB2 (amyloid beta precursor protein binding family B member 2)
- BRD4 (bromodomain containing 4)
- GFRA2 (GDNF family receptor alpha 2)
- AVIL (advillin)
- SP2 (Sp2 transcription factor)
- ZBTB20 (zinc finger and BTB domain containing 20)
- CADPS2 (calcium dependent secretion activator 2)
- BACH2 (BACH transcriptional regulator 2)
- C2CD2 (C2 calcium dependent domain containing 2)
- ANKRD12 (ankyrin repeat domain 12)
- SP7 (Sp7 transcription factor)
- ETF1 (eukaryotic translation termination factor 1)
- CHFR (checkpoint with forkhead and ring finger domains)
- CSNK1G3 (casein kinase 1 gamma 3)
- ATP2B1 (ATPase plasma membrane Ca2+ transporting 1)
- ELFN2 (extracellular leucine rich repeat and fibronectin type III domain containing 2)
- BAHD1 (bromo adjacent homology domain containing 1)
- CALCR (calcitonin receptor)
- ATP2B4 (ATPase plasma membrane Ca2+ transporting 4)
- FCHSD2 (FCH and double SH3 domains 2)
- FHDC1 (FH2 domain containing 1)
- FBN1 (fibrillin 1)
- COTL1 (coactosin like F-actin binding protein 1)
- CREB5 (cAMP responsive element binding protein 5)
- MOSPD1 (motile sperm domain containing 1)
- DIO2 (iodothyronine deiodinase 2)
- ETS1 (ETS proto-oncogene 1, transcription factor)
- BAZ2A (bromodomain adjacent to zinc finger domain 2A)
- BMP3 (bone morphogenetic protein 3)
- ANKRD49 (ankyrin repeat domain 49)
- ESR1 (estrogen receptor 1)
- CD47 (CD47 molecule)
- CBL (Cbl proto-oncogene)
- ARHGAP12 (Rho GTPase activating protein 12)
- HELZ (helicase with zinc finger)
- ARHGAP19 (Rho GTPase activating protein 19)
- GLI2 (GLI family zinc finger 2)
- TSTD2 (thiosulfate sulfurtransferase like domain containing 2)
- DCBLD2 (discoidin, CUB and LCCL domain containing 2)
- RIMKLA (ribosomal modification protein rimK like family member A)
- ERBB4 (erb-b2 receptor tyrosine kinase 4)
- CACNA2D2 (calcium voltage-gated channel auxiliary subunit alpha2delta 2)
- AKAP6 (A-kinase anchoring protein 6)
- BRWD1 (bromodomain and WD repeat domain containing 1)
- BACE1 (beta-secretase 1)
- FAM229B (family with sequence similarity 229 member B)
- CDC42EP3 (CDC42 effector protein 3)
- AHNAK2 (AHNAK nucleoprotein 2)
- LENG9 (leukocyte receptor cluster member 9)
- GNB1 (G protein subunit beta 1)
- CPSF2 (cleavage and polyadenylation specific factor 2)
- CERS6 (ceramide synthase 6)
- CLDN8 (claudin 8)
- GMFB (glia maturation factor beta)
- ANKH (ANKH inorganic pyrophosphate transport regulator)
- CCDC85B (coiled-coil domain containing 85B)
- NOVA1 (NOVA alternative splicing regulator 1)
- DLX1 (distal-less homeobox 1)
- EEF1A1 (eukaryotic translation elongation factor 1 alpha 1)
- ARHGAP28 (Rho GTPase activating protein 28)
- BCL2L11 (BCL2 like 11)
- PUM1 (pumilio RNA binding family member 1)
- CALM3 (calmodulin 3)
- FRMD4A (FERM domain containing 4A)
- AXIN1 (axin 1)
- DICER1 (dicer 1, ribonuclease III)
- ARID2 (AT-rich interaction domain 2)
- CCNJ (cyclin J)
- ANKRD13C (ankyrin repeat domain 13C)
- CYCS (cytochrome c, somatic)
- ARL4D (ARF like GTPase 4D)
- BDNF (brain derived neurotrophic factor)
- SLC12A5 (solute carrier family 12 member 5)
- BRSK2 (BR serine/threonine kinase 2)
- CHD9 (chromodomain helicase DNA binding protein 9)
- ARPP19 (cAMP regulated phosphoprotein 19)
- DCUN1D4 (defective in cullin neddylation 1 domain containing 4)
- GSG1L (GSG1 like)
- MAP2K4 (mitogen-activated protein kinase kinase 4)
- CACNA1C (calcium voltage-gated channel subunit alpha1 C)
- ATP13A3 (ATPase 13A3)
- ARFIP1 (ARF interacting protein 1)
- CHD7 (chromodomain helicase DNA binding protein 7)
- DCUN1D3 (defective in cullin neddylation 1 domain containing 3)
- IRF2BPL (interferon regulatory factor 2 binding protein like)
- KRT1 (keratin 1)
- CAST (calpastatin)
- FAM135B (family with sequence similarity 135 member B)
- BZW1 (basic leucine zipper and W2 domains 1)
- CUL2 (cullin 2)
- EPS15 (epidermal growth factor receptor pathway substrate 15)

Study: PMC3229641
